Gene set: Osteogenesis Imperfecta
Species: Homo sapiens
Database: Enrichr library DisGeNET
Set type: genes associated with a disease
Resource: https://www.disgenet.org

Genes (203):
ACAN, ACP5, AGA2, ALPL, ANKH, ANO5, ATP6V0A2, ATRX, B3GALT6, B3GAT3, B4GALT7, BEST1, BGLAP, BGN, BLM, BMP1, BMPR1B, BTK, CANT1, CASR, CD44, CDKN1C, CHST14, CHST3, CILK1,
CLCN5, COL10A1, COL11A1, COL11A2, COL1A1, COL1A2, COL2A1, COL3A1, COL5A1, COL9A1, COL9A2, COL9A3, COMP, CREB3L1, CREBBP, CRTAP, CTSK, CUL7, CXCR4, CYP26B1, DCN, DDR2, DHCR24, DHCR7, DMD,
DSPP, DYM, DYNC2H1, EIF2AK3, ENPP1, EP300, ERCC6, ERCC8, ESR1, EVC, EVC2, EXT1, EXT2, FAM20C, FBN1, FGD1, FGF23, FGFR1, FGFR2, FGFR3, FKBP10, FLNB, FN1, GDF5, GH1,
GHRHR, GHSR, GLI2, GLI3, GNAS, GNPTAB, GORAB, GPATCH8, GPC6, GSC, HESX1, HSPG2, IFITM5, IFT122, IFT140, IFT80, IGF1, IGF1R, IHH, IL31RA, INSR, KDM6A, KIF22, KMT2D, KRAS,
LHX3, LIFR, LMNA, LOC728145, LRP4, LRP5, LRP6, MAFB, MATN3, MMP13, MMP9, MSC, NBAS, NBN, NEK1, NIPBL, NKX3-2, NOTCH2, NPR2, OBSL1, OFD1, P3H1, P4HB, PAPSS2, PAX3,
PCNT, PHEX, PITX2, PLA1A, PLOD1, PLOD2, PLS3, PNPLA2, POC1A, POU1F1, PPIB, PPP1R2C, PRKAR1A, PROP1, PTH, PTH1R, PTPN11, PTPRQ, PYCR1, RAF1, RAPSN, RNASE1, ROR2, RPS6KA3, RUNX2,
SDS, SEC24D, SERPINF1, SERPINH1, SH3PXD2B, SHOX, SHOX2, SLC26A2, SLC34A3, SLC35D1, SLC39A13, SMAD4, SMARCAL1, SMC1A, SMC3, SMPD3, SOS1, SOST, SOX2, SOX3, SOX9, SP7, SPARC, SRCAP, SRSF2,
STAT5B, SUCO, SULF1, TAPT1, TBCE, TCTN3, TDP2, THRB, TLL1, TMCO1, TMEM38B, TNC, TNFRSF11A, TNXB, TREM2, TRIM37, TRIP11, TRMT10A, TRPS1, TRPV4, TSC1, TYROBP, VDR, WDR35, WNT1,
WNT5A, WRN, ZMPSTE24
